Organism: Homo sapiens
Source: Enrichr library CellMarker 2024
Set type: marker genes of a cell type
Resource: http://bio-bigdata.hrbmu.edu.cn/CellMarker/

Genes (27):
ASCC2, CBLL1, CD3D, CD3E, CD3G, CD4, CD6, CDH3, CEBPG, COG5, CUL2, DAG1, DLD, DOCK7, DUS4L, FNDC3A, FOXD1, GDF9, GLRX, GNPDA1, HAVCR1, HOXA3, HOXA5, IL7R, INAVA,
PRXL2A, PTPRC

Gene list: CD4+ T Cell Brain Human
